Organism: Candidozyma auris
Source: Gene Ontology annotations
Aspect: biological process
Evidence codes: IEA electronic annotation

Genes annotated directly (1):
- B9J08_001348: acts upstream of or within, IEA

GO term: positive regulation of mitotic sister chromatid arm separation
Any process that activates or increases the frequency, rate or extent of mitotic sister chromatid arm separation.
Identifier: GO:1905824
Synonyms: up regulation of mitotic sister chromatid arm separation; up-regulation of mitotic sister chromatid arm separation; upregulation of mitotic sister chromatid arm separation
Parent terms: is a positive regulation of mitotic sister chromatid separation; is a regulation of mitotic sister chromatid arm separation
Regulates: positively regulates mitotic sister chromatid arm separation
